Organism: Mus musculus
Source: MSigDB 2026.2.Mm, GO molecular function

Members (11):
- Ing4 (inhibitor of growth family, member 4)
- Kat8 (K(lysine) acetyltransferase 8)
- Meaf6 (MYST/Esa1-associated factor 6)
- Jade1 (jade family PHD finger 1)
- Brpf1 (bromodomain and PHD finger containing, 1)
- Kat6a (K(lysine) acetyltransferase 6A)
- Jade2 (jade family PHD finger 2)
- Brpf3 (bromodomain and PHD finger containing, 3)
- Brd1 (bromodomain containing 1)
- Kat7 (K(lysine) acetyltransferase 7)
- Ing3 (inhibitor of growth family, member 3)

Gene list: GOMF_HISTONE_H4K5_ACETYLTRANSFERASE_ACTIVITY
histone H4K5 acetyltransferase activity
Exact source: GO:0043995
